GO term: maintenance of DNA repeat elements
Species: Caenorhabditis elegans
Database: Gene Ontology annotations
Description: Any process involved in sustaining the fidelity and copy number of DNA repeat elements.
Identifier: GO:0043570
Parent terms: is a DNA metabolic process; is a chromosome organization
Aspect: biological process
Evidence codes: IMP mutant phenotype

Genes annotated directly (3):
- dog-1 (Helicase ATP-binding domain-containing protein): involved in, IMP PMID:12101400
- msh-2 (DNA mismatch repair proteins mutS family domain-containing protein): involved in, IMP PMID:11830642; IMP PMID:12072462; IMP PMID:12600937; IMP PMID:15082546; 1 more
- msh-6 (DNA mismatch repair protein): involved in, IMP PMID:12072462; IMP PMID:15716493
